atrioventricular septal defect
Mus musculus, Rat Genome Database disease ontology annotations

A congenital heart septal defect characterized by an abnormal or inadequate fusion of the superior and inferior endocardial cushions with the mid portion of the atrial septum and the muscular portion of the ventricular septum, thus allowing extra blood to circulate the lungs.

Identifier: DOID:0050651
Synonyms: Atrioventricular Canal Defect; AVCD; AVC defect; AVSD; ECD; endocardial cushion defect
Parent terms: is a ventricular septal defect; is a atrial heart septal defect
Child terms with annotated genes: atrioventricular septal defect 4 (1); atrioventricular septal defect 5 (1); Partial Atrioventricular Septal Defect, with Heterotaxy Syndrome (1); Atrioventricular Septal Defect and Common Atrioventricular Junction (1); Atrioventricular Septal Defect 3 (1); Atrioventricular Septal Defect 2 (1)
Evidence codes: IAGP association of genotype and phenotype; IMP mutant phenotype; ISO sequence orthology

Genes annotated directly (23):
- Ap4m1 (adaptor-related protein complex AP-4, mu 1): ISO from ClinVar PMID:24700674
- Bmp5 (bone morphogenetic protein 5): ISO from ClinVar PMID:25741868
- Ccn1 (cellular communication network factor 1): IAGP from MouseDO; IMP PMID:17023674
- Cep120 (centrosomal protein 120): ISO from ClinVar PMID:25251415
- Chd7 (chromodomain helicase DNA binding protein 7): ISO from ClinVar PMID:25741868
- Cul7 (cullin 7): ISO from ClinVar PMID:25741868
- Ehmt1 (euchromatic histone methyltransferase 1): ISO from ClinVar PMID:25741868
- Eln (elastin): ISO from ClinVar PMID:28492532
- Foxf1 (forkhead box F1): ISO from ClinVar PMID:25741868
- Gata4 (GATA binding protein 4): ISO from CTD
- Gata6 (GATA binding protein 6): ISO from CTD
- Gja1 (gap junction protein, alpha 1): ISO from ClinVar PMID:12457340
- Hdac8 (histone deacetylase 8): ISO from ClinVar PMID:20301283
- Nkx2-5 (NK2 homeobox 5): ISO from ClinVar
- Nr1d2 (nuclear receptor subfamily 1, group D, member 2): IAGP from MouseDO; ISO from ClinVar
- Ptpn11 (protein tyrosine phosphatase, non-receptor type 11): ISO from ClinVar PMID:11704759
- Puf60 (poly-U binding splicing factor 60): ISO from ClinVar PMID:18059478
- Setd5 (SET domain containing 5): ISO from ClinVar PMID:25741868
- Shh (sonic hedgehog signaling molecule): IMP PMID:19538633
- Smarcal1 (SNF2 related chromatin remodeling ATPase like 1): ISO from ClinVar PMID:11799392
- Sox5 (SRY (sex determining region Y)-box 5): ISO from ClinVar PMID:25741868
- Tbx5 (T-box 5): ISO from ClinVar PMID:25741868
- Tspear (thrombospondin type laminin G domain and EAR repeats): ISO from ClinVar PMID:24033266

Genes annotated directly: IAGP from MouseDO (5):
- Glyr1 (glyoxylate reductase 1 homolog (Arabidopsis))
- Mks1 (MKS transition zone complex subunit 1)
- Dnah11 (dynein, axonemal, heavy chain 11)
- Bmp4 (bone morphogenetic protein 4)
- Ift172 (intraflagellar transport 172)

Further genes annotated to more specific terms (1):
Creld1
